2,4-Dichlorophenoxyacetic Acid
Homo sapiens, Harmonizome dataset CTD Gene-Chemical Interactions

A chlorophenoxyacetic acid that is phenoxyacetic acid in which the ring hydrogens at postions 2 and 4 are substituted by chlorines. (Chemical Entities of Biological Interest Ontology, CHEBI_28854)

Link: http://ctdbase.org/detail.go?type=chem&acc=D015084
Set type: chemical
Association: gene-chemical associations by manual literature curation
Measurement: association by literature curation

Genes (25):
SLC22A6, CCL4, AR, EPHX2, CNP, IL4, LDHA, OXT, TH, DBH, EPHX1, SLC2A3, NR1I2, SLC22A12, IL6, PFKM, CYP3A7, IL5, CCL11, MBP, PRL, CRAT, SLC22A20P, CCL2, ALB
